Organism: Homo sapiens
Source: ChEA3 tissue library, fibroblast
Content: genes co-expressed with the factor in samples of this tissue

Co-expressed genes (300):
OR2I1, UBD, CCL19, XIRP1, GUCY1A1, TSPAN7, TGFB3, CD74, SLAMF8, SELP, MMP7, ZFHX3, IGHD, CXCL9, LCP2, C11orf96, STUM, BMP8B, TRAJ35, REPS2, FMO2, FMO1, TNFSF11, OLFML2B, GBP5,
AC233755.1, SERPING1, COL6A5, ATF3, LGALS9, C4A, HOXC12, FOSB, CYTIP, LST1, ZIC5, RP11-777B9.5, LGI2, CD8B2, LEF1, KIR3DL2, DTX1, RASD1, EGR3, PPBPP1, RNF144A, C4B_2, FCAMR, PKNOX2, NFATC2,
ADAMDEC1, PI15, TDO2, SPIC, CHST15, PNRC1, TNFSF10, XXBAC-BPG181B23.6, PLEK, SPARCL1, CCR1, TNN, TEX101, PER1, KRTAP21-4P, GGT5, KIAA1217, CX3CL1, FMOD, RBP5, CYCSP41, EPSTI1, CD53, CXCL13, BMP8A,
TRAJ9, MMP11, ADAMTS4, COL10A1, JUN, PTGDR, C2, GEM, TRAJ20, TRBV11-1, MMP9, HLA-DQB3, IKZF1, GBP2, CTSH, TYMP, TSPAN11, CSRNP1, SASH3, MRC1, NCF4, GUCY1B1, HTRA3, ZFP36, UNC5C,
CXXC4, CTD-2396E7.7, ENPEP, CPXM1, RP5-866L20.2, HEY2, SGO1P1, ANO1, XXBAC-BPG116M5.17, GZMB, GSC, IGHJ3, SLAMF1, NKD2, THEM7P, CYSLTR2, GOLM1, COL6A6, NOD2, RP11-686D22.10, GARIN4, CYP7B1, RP11-43P8.2, RPL23AP54, HLA-DRB4,
HLA-F, SLED1, PTGDS, SOCS3, IFNA10, SELL, TTLL5, AC006445.1, AFAP1L2, C3, MAFB, IGHM, LDLRAD4, CCN4, PLXDC1, CCL18, RP11-578F21.4, GSG1L, DISP2, EPYC, PDPN, PTPRE, TOMM20P2, POU3F3, HSPA7,
MYF5, CD2, TPBGL, BHLHE40, SPON1, IGHV5-51, CD3E, C1QA, RARRES2, DMRT3, CCR7, MMP13, FCGR3A, FOXO1, TNFAIP3, BST2, HEYL, PLEKHG1, RARRES1, PRF1, SDK1, FNDC1, NR4A3, VCAM1, IGKV2-30,
HSPA6, RP11-47G11.2, GBP4, RNASE6, TPPP3, IL1R2, IGHV4-34, BARX1, SFRP4, CCR5, GPR174, RNF19B, CDH23, IGLV7-35, RP11-358D17.1, F5, HAS1, CD3D, CEBPD, TMEM95, DLL1, GP1BA, CCL4, COX6CP17, JUNB,
HLA-DQA2, HLA-DRA, CEBPB, PAX7, C1QC, C1QTNF6, TAMALIN, CILP, HCAR2, NRXN2, CALML3, IDO1, CH507-42P11.8, IGKV2-24, NR4A1, TRBV18, RP11-466P24.5, PAPLN, AEBP1, CIMAP1B, APOL1, EGFL6, SH3PXD2B, TRAV8-4, GIMAP5,
SFRP2, C4B, DNAJB1, OR51D1, HCK, OR5G1P, IL10RA, HLA-V, APOL3, SERPINF1, IGLV3-10, SAPCD2P1, DEFB4B, NKX3-2, HSPA1A, SEMG2, RP11-466H18.1, ACOD1, MEIS2, GZMH, SAMSN1, CCKAR, KDM6B, CD86, U82695.5,
AC010184.1, RP11-44N21.2, HLA-DRB3, ZMYND15, TMSB4XP6, GAS7, GBP1, KRTAP5-3, TSC22D3, IL1RN, CTD-2509G16.3, PDLIM3, FGD5, SNX10, DUSP1, VSIG4, BHLHE41, CRISPLD2, KRT71, SP8, RP11-338C15.2, PFKFB3, IGHV4-28, EGLN3, PLCL1,
FZD10, HLA-DRB5, PDE10A, CLSTN3, GIMAP6, LY75-CD302, UBE2QL1, CADPS2, AXIN2, NTAN1P3, FCER1G, RGS1, TRIM77BP, NANOGP4, MRPS35P2, C1QB, GNAI2P2, F13A1, GRID1, TENM4, CTSS, TNFRSF6B, CXCL11, CST1, OTOP3

Transcription factor: IRF8 (interferon regulatory factor 8)
